Organism: Mus musculus
Source: miEAA, miRTarBase mature

microRNAs (2):
- mmu-miR-3473c
- mmu-miR-9-5p

microRNA set: Ror2
